MP:0011941 increased fluid intake
Mus musculus, Enrichr library MGI Mammalian Phenotype 2017

Set type: genes associated with a phenotype

Genes (43):
Epm2a, Ccr2, Nr1h4, Ccr5, Agtr1a, Tgfb1, Vdr, Adcy6, Slc5a2, Agpat2, Slc14a2, Agtr2, Pparg, Scd1, Ace, Htr1b, Gfra2, Cckbr, Umod, Vamp8, Apoe, CCL13, Gdf15, Myo7a, Mchr1,
Mtss1, Nedd4l, Taok2, Ccl3, Npy2r, Ctsa, Drd2, Slc14a1, Avp, Chrm3, Slc16a10, Agt, INS, Hif1an, Unc5c, Leprot, Scube3, Itpr3
